# regulation of cell differentiation

Organism: Rattus norvegicus
Source: Gene Ontology annotations
Aspect: biological process
Further genes annotated only to more specific terms: 1756
Evidence codes: IBA biological aspect of ancestor; IDA direct assay; IEA electronic annotation; IEP expression pattern; IMP mutant phenotype; ISO sequence orthology; ISS sequence or structural similarity; NAS non-traceable author statement; TAS traceable author statement

Any process that modulates the frequency, rate or extent of cell differentiation, the process in which relatively unspecialized cells acquire specialized structural and functional features.

Genes annotated directly (13):
- Bmp4 (bone morphogenetic protein 4): acts upstream of or within, ISO | involved in, IDA PMID:12514223
- Bmp6 (bone morphogenetic protein 6): involved in, TAS PMID:9168801
- Erbb2 (erb-b2 receptor tyrosine kinase 2): involved in, TAS PMID:12610629
- Fes (FES proto-oncogene, tyrosine kinase): involved in, IEA; ISO
- Hes5 (hes family bHLH transcription factor 5): acts upstream of or within, ISO | involved in, ISS
- Klf4 (KLF transcription factor 4): involved in, IEA; ISO
- Lif (LIF, interleukin 6 family cytokine): acts upstream of or within, ISO | involved in, IBA
- Plekhb1 (pleckstrin homology domain containing B1): involved in, IEP PMID:10923244; IBA
- Ptbp3 (polypyrimidine tract binding protein 3): involved in, IMP PMID:10207106
- S100a10 (S100 calcium binding protein A10): involved in, NAS PMID:3422491
- Sik1 (salt-inducible kinase 1): involved in, ISS; IEA; ISO
- Tcfl5 (transcription factor like 5): involved in, IEA; ISO
- Wnt3 (Wnt family member 3): involved in, TAS PMID:9505170

Genes annotated directly: involved in, ISO (5):
Chd5, Nanog, Tfap2a, Tfap2b, Tnr

Genes annotated directly: involved in, IEA (14):
- Ascl1 (achaete-scute family bHLH transcription factor 1)
- Ascl2 (achaete-scute family bHLH transcription factor 2)
- Ccn4 (cellular communication network factor 4)
- Fgfr2 (fibroblast growth factor receptor 2)
- Frzb (frizzled-related protein)
- Gdnf (glial cell derived neurotrophic factor)
- Isl2 (ISL LIM homeobox 2)
- Kat8 (lysine acetyltransferase 8)
- Ltbp3 (latent transforming growth factor beta binding protein 3)
- Notch4 (notch receptor 4)
- Pten (phosphatase and tensin homolog)
- Sirt1 (sirtuin 1)
- Sirt2 (sirtuin 2)
- Zbtb16 (zinc finger and BTB domain containing 16)

Genes annotated directly: acts upstream of or within, ISO (13):
- Apc (APC regulator of WNT signaling pathway)
- Cela1 (chymotrypsin like elastase 1)
- Ctnnb1 (catenin beta 1)
- Dicer1 (dicer 1 ribonuclease III)
- Gli3 (GLI family zinc finger 3)
- Nrg1 (neuregulin 1)
- Pax4 (paired box 4)
- Pou3f2 (POU class 3 homeobox 2)
- Sox17 (SRY-box transcription factor 17)
- Sox9 (SRY-box transcription factor 9)
- Tbx19 (T-box transcription factor 19)
- Uncx (UNC homeobox)
- Wnt3a (Wnt family member 3A)

Genes annotated directly: involved in, IBA (8):
- Smptb (polypyrimidine tract-binding protein)
- Cebpb (CCAAT/enhancer binding protein beta)
- Cebpd (CCAAT/enhancer binding protein delta)
- Ptbp1 (polypyrimidine tract binding protein 1)
- Runx1 (RUNX family transcription factor 1)
- Bcl6 (BCL6, transcription repressor)
- Runx3 (RUNX family transcription factor 3)
- LOC120099267 (polypyrimidine tract-binding protein 1-like)

Identifier: GO:0045595
Parent terms: is a regulation of developmental process; is a regulation of cellular process
Regulates: regulates cell differentiation
Child terms with annotated genes: regulation of epithelial to mesenchymal transition (125); regulation of macrophage derived foam cell differentiation (30); regulation of epithelial cell differentiation (197); regulation of chondrocyte differentiation (56); negative regulation of cell differentiation (813); positive regulation of cell differentiation (1061); regulation of fat cell differentiation (171); regulation of myoblast differentiation (68); regulation of neuron differentiation (241); regulation of osteoblast differentiation (188); regulation of glial cell differentiation (100); regulation of timing of cell differentiation (12); regulation of pigment cell differentiation (9); regulation of muscle cell differentiation (180); regulation of cell development (963); regulation of cell differentiation involved in embryonic placenta development (4); regulation of cardiac endothelial to mesenchymal transition (2); regulation of hematopoietic progenitor cell differentiation (35); regulation of endodermal cell differentiation (5); regulation of transdifferentiation (1); regulation of myofibroblast differentiation (14); regulation of cardiocyte differentiation (36); regulation of mesodermal cell differentiation (9); regulation of metanephric DCT cell differentiation (2); regulation of stem cell differentiation (74); regulation of skeletal muscle cell differentiation (24); regulation of tendon cell differentiation (3); regulation of vasculogenesis (17)
